Disease: Advanced lung cancer
Species: Homo sapiens
Database: DisGeNET, all sources
UMLS: C4524268
Class: Neoplastic Process

Score 0.1 to 0.3 (1):
- EGFR (epidermal growth factor receptor)

Score below 0.1, mostly text-mined (58):
CD274, TP53, ALB, ERCC2, IL6, PDCD1, XRCC1, ALK, BRAF, CD27, CLU, CRP, CTLA4, CYP1A1, ETS1, BPTF, FOLR1, HRG, IL2, IRF4, KIFC1, KRAS, MET, MMP7, MMP9,
NFE2L2, NOTCH2, NUCB2, PRDX1, PIK3CA, PIK3CB, PIK3CD, PIK3CG, PKP1, PRRX1, MAP2K7, RBBP6, ROS1, SFTPD, AURKA, TGFB1, NKX2-1, TPO, VEGFA, VIM, PRKRA, MTA1, ABCG2, KIF23, SMUG1,
UGT1A1, ZNF415, ACKR3, CPEB4, BATF2, SPNS2, MIR21, LOC100505909
